MCM3 (Homo sapiens): relations recorded in curated interaction databases

MCM3 interacts with AAR2 (BioGRID) [PMID 28515276]; ACTBL2 (BioGRID) [PMID 22863883]; ACTN1 (BioGRID) [PMID 35831314]; AGR2 (BioGRID) [PMID 30575818]; AHCY (IntAct) [PMID 28877994]; AIMP2 (BioGRID) [PMID 35546148]; ANG (IntAct) [PMID 28777577]; ANKRD55 (BioGRID) [PMID 31620119]; AP3B1 (IntAct/BioGRID) [PMID 27173435]; APEX1 (IntAct) [PMID 20808282]; AR (BioGRID) [PMID 35785414]; ARF5 (BioGRID) [PMID 35844135]; ARF6 (IntAct) [PMID 17353931]; ARHGAP24 (BioGRID) [PMID 36168627]; ARHGAP39 (BioGRID) [PMID 32203420]; ARHGEF1 (IntAct/BioGRID) [PMID 32203420]; ARRB2 (IntAct/BioGRID) [PMID 17620599]; ASF1B (BioGRID) [PMID 26527279]; ATG16L1 (BioGRID) [PMID 30196744]; ATRIP (BioGRID) [PMID 29442041]; BAG5 (BioGRID) [PMID 32850835]; BAP1 (BioGRID) [PMID 35446349]; BCL6 (BioGRID) [PMID 35008187]; BIRC3 (BioGRID) [PMID 30948266]; BMI1 (IntAct) [PMID 34316702].
MCM3 interacts with BRCA1 (BioGRID) [PMID 26831064]; BRD4 (BioGRID) [PMID 31239290, 32416067, 35987950]; BRD7 (BioGRID) [PMID 30940648]; BTF3 (BioGRID) [PMID 33644029]; CAMK4 (IntAct/BioGRID) [PMID 32707033]; CAP1 (BioGRID) [PMID 22863883]; CCDC8 (BioGRID) [PMID 24711643]; CCL2 (BioGRID) [PMID 21383955]; CCNA1 (IntAct) [PMID 17353931]; CCND1 (BioGRID) [PMID 12519773]; CCNE1 (BioGRID) [PMID 21965652]; CCNF (BioGRID) [PMID 33729478, 36114006]; CDC34 (BioGRID) [PMID 29564676]; CDC45 (DIP/BioGRID/HPRD) [PMID 12614612, 21149733, 23364835, 26167883, 27621311]; CDC5L (BIND/IntAct/BioGRID/HPRD) [PMID 15232106]; CDC6 (BIND/IntAct/BioGRID/HPRD) [PMID 10464337, 11046155, 15232106]; CDC7 (BIND/IntAct/BioGRID) [PMID 9250678, 15232106]; CDK19 (IntAct/BioGRID) [PMID 32707033]; CDK2 (BIND/IntAct/BioGRID/HPRD) [PMID 15232106, 21965652]; CDK7 (BioGRID) [PMID 36042349]; CDKL2 (IntAct/BioGRID) [PMID 32707033]; CEBPB (BioGRID) [PMID 35831314]; CEP19 (BioGRID) [PMID 33961781]; CFH (BioGRID) [PMID 34943047]; CFTR (IntAct) [PMID 36012204].
MCM3 interacts with CHD3 (BioGRID) [PMID 28977666]; CHD4 (BioGRID) [PMID 28977666]; CHEK1 (BioGRID) [PMID 25049228]; CHEK2 (IntAct/BioGRID) [PMID 23178491]; CHMP4B (BioGRID) [PMID 31586073]; CHMP4C (BioGRID) [PMID 31586073]; CIAO1 (IntAct) [PMID 17353931]; CIC (BioGRID) [PMID 29844126]; CIT (BioGRID) [PMID 31586073]; CLK3 (IntAct/BioGRID) [PMID 32707033]; CLTC (BioGRID) [PMID 35831314]; COPS5 (IntAct/BioGRID) [PMID 21145461]; CRY1 (BioGRID) [PMID 25756610]; CSNK2A1 (IntAct/BioGRID) [PMID 22113938]; CTPS2 (BioGRID) [PMID 35831314]; CTTN (IntAct) [PMID 28877994]; CUL2 (IntAct/BioGRID) [PMID 21145461]; CUL3 (IntAct/BioGRID) [PMID 21145461, 35563538]; CUL4B (BioGRID) [PMID 34026424]; CYFIP2 (BioGRID) [PMID 35831314]; DAPK1 (IntAct) [PMID 21725354]; DBF4 (BioGRID) [PMID 12614612]; DCTN1 (BioGRID) [PMID 22939629]; DCUN1D1 (IntAct/BioGRID) [PMID 21145461]; DDA1 (BioGRID) [PMID 37689310].
MCM3 interacts with DDRGK1 (BioGRID) [PMID 32807901]; DDX20 (IntAct/BioGRID) [PMID 27173435]; DDX24 (BioGRID) [PMID 35864588]; DDX5 (BioGRID) [PMID 35831314]; DIDO1 (BioGRID) [PMID 35831314]; DLD (IntAct/BioGRID) [PMID 29128334]; DLST (IntAct/BioGRID) [PMID 29128334]; DNAJC9 (BioGRID) [PMID 35271311]; DOCK8 (IntAct/BioGRID) [PMID 32203420]; DPF2 (BioGRID) [PMID 28533407]; DVL2 (BioGRID) [PMID 36398662]; DYRK2 (IntAct) [PMID 32707033]; E2F1 (BIND) [PMID 12808131]; EAF1 (IntAct/BioGRID) [PMID 27173435]; EEF1A1 (IntAct) [PMID 20808282]; EEF2 (IntAct) [PMID 20808282]; EFTUD2 (BioGRID) [PMID 28515276]; EGFR (IntAct/BioGRID) [PMID 24780295]; EGLN3 (BioGRID) [PMID 26972000]; ELOB (BioGRID) [PMID 35831314]; ENSA (IntAct/BioGRID) [PMID 17353931]; EP300 (IntAct/BioGRID) [PMID 20808282, 30110629, 33742100]; EPAS1 (BioGRID) [PMID 21658608]; EPB41L5 (BioGRID) [PMID 33961781]; ESCO2 (BioGRID) [PMID 30100344].
MCM3 interacts with ESR1 (BioGRID) [PMID 23403292, 33731348]; ESR2 (BioGRID) [PMID 29509190]; EZH2 (BioGRID) [PMID 36517590]; FAF1 (BioGRID) [PMID 28443643]; FANCD2 (BioGRID) [PMID 23993743, 24658369, 31180492]; FANCI (BioGRID) [PMID 25843623]; FBP1 (BioGRID) [PMID 32041737]; FBXO25 (BioGRID) [PMID 20473970]; FBXO6 (BioGRID) [PMID 22268729]; FBXW7 (BioGRID) [PMID 29346117]; FGD5 (IntAct/BioGRID) [PMID 32203420]; FKBP4 (BioGRID) [PMID 22863883]; FKBP5 (BioGRID) [PMID 22863883, 35271311]; FN1 (IntAct/BioGRID) [PMID 19738201]; FOXA1 (BioGRID) [PMID 27926873]; FOXC1 (BioGRID) [PMID 34551306]; FZR1 (BioGRID) [PMID 33306668]; GABARAP (IntAct) [PMID 20562859]; GABARAPL1 (IntAct) [PMID 20562859]; GEM (IntAct/BioGRID) [PMID 30833792]; GINS4 (BioGRID) [PMID 26344197, 34195792]; GRN (IntAct) [PMID 26370502]; GSK3B (BioGRID) [PMID 30711629]; GSPT1 (BioGRID) [PMID 35831314]; H2BC21 (BioGRID) [PMID 35271311].
MCM3 interacts with H3-4 (HPRD) [PMID 8798650]; H3C1 (IntAct/DIP/BioGRID) [PMID 26167883, 26527279, 29760279]; H3C10 (IntAct/DIP/BioGRID) [PMID 26167883, 26527279, 29760279]; H3C11 (IntAct/DIP/BioGRID) [PMID 26167883, 26527279, 29760279]; H3C12 (IntAct/DIP/BioGRID) [PMID 26167883, 26527279, 29760279]; H3C2 (IntAct/DIP/BioGRID) [PMID 26167883, 26527279, 29760279]; H3C3 (IntAct/DIP/BioGRID) [PMID 26167883, 26527279, 29760279]; H3C4 (IntAct/DIP/BioGRID) [PMID 26167883, 26527279, 29760279]; H3C6 (IntAct/DIP/BioGRID) [PMID 26167883, 26527279, 29760279]; H3C7 (IntAct/DIP/BioGRID) [PMID 26167883, 26527279, 29760279]; H3C8 (IntAct/DIP/BioGRID) [PMID 26167883, 26527279, 29760279]; H4C1 (IntAct/BioGRID) [PMID 19862764]; H4C11 (IntAct/BioGRID) [PMID 19862764]; H4C12 (IntAct/BioGRID) [PMID 19862764]; H4C13 (IntAct/BioGRID) [PMID 19862764]; H4C14 (IntAct/BioGRID) [PMID 19862764]; H4C15 (IntAct/BioGRID) [PMID 19862764]; H4C16 (IntAct/BioGRID) [PMID 19862764]; H4C2 (IntAct/BioGRID) [PMID 19862764]; H4C3 (IntAct/BioGRID) [PMID 19862764]; H4C4 (IntAct/BioGRID) [PMID 19862764]; H4C5 (IntAct/BioGRID) [PMID 19862764]; H4C6 (IntAct/BioGRID) [PMID 19862764]; H4C8 (IntAct/BioGRID) [PMID 19862764]; H4C9 (IntAct/BioGRID) [PMID 19862764].
MCM3 interacts with HASPIN (IntAct/BioGRID) [PMID 32707033]; HAUS1 (HPRD) [PMID 15232106]; HDAC2 (BioGRID) [PMID 30737378]; HDAC5 (BioGRID) [PMID 21081666]; HDAC6 (BioGRID) [PMID 35676659]; HEATR6 (BioGRID) [PMID 35831314]; HEMGN (IntAct) [PMID 22712502]; HIF1A (BioGRID) [PMID 21658608]; HIF1AN (BioGRID) [PMID 26972000]; HLA-B (IntAct) [PMID 17353931]; HLA-C (IntAct) [PMID 17353931]; HNF4A (BIND) [PMID 14988562]; HNRNPF (BioGRID) [PMID 26344197]; HNRNPH2 (BioGRID) [PMID 26344197]; HNRNPH3 (BioGRID) [PMID 26344197]; HNRNPR (IntAct) [PMID 20808282]; HSD17B10 (IntAct/BioGRID) [PMID 29128334]; HSF1 (BioGRID) [PMID 36339263]; HSP90AA1 (BioGRID) [PMID 22863883]; HSP90B1 (BioGRID) [PMID 22863883]; HSPA1A (IntAct) [PMID 20808282]; HSPA1B (IntAct) [PMID 20808282]; HSPA4L (BioGRID) [PMID 35831314]; HSPH1 (BioGRID) [PMID 35831314]; ILF2 (IntAct/BioGRID) [PMID 20808282].
MCM3 interacts with ILF3 (IntAct) [PMID 20808282]; IRF7 (BioGRID) [PMID 35792897]; ITGA4 (BioGRID) [PMID 22623428]; JUN (IntAct) [PMID 25609649]; JUP (BioGRID) [PMID 35831314]; KDM4A (IntAct) [PMID 23871696]; KEAP1 (BioGRID) [PMID 23382044, 24322982, 27621311, 28416489, 30108253, 30126895]; KIF14 (BioGRID) [PMID 31586073]; KIF20A (BioGRID) [PMID 31586073]; KIF23 (BioGRID) [PMID 31586073]; KIF5B (BioGRID) [PMID 35831314]; KMT2E (BioGRID) [PMID 26678539]; KRT17 (BioGRID) [PMID 29859926]; L3MBTL1 (IntAct/DIP/BioGRID) [PMID 21149733]; LARP1 (BioGRID) [PMID 35831314]; LIPA (BioGRID) [PMID 35831314]; LOXL2 (BioGRID) [PMID 31409639]; LRRK2 (IntAct) [PMID 24725412]; LZTR1 (IntAct/BioGRID) [PMID 20211142]; MAK (IntAct/BioGRID) [PMID 32707033]; MAP1B (BioGRID) [PMID 35777956]; MAP1LC3A (IntAct) [PMID 20562859]; MAP1LC3B (IntAct) [PMID 20562859]; MAP2K1 (BioGRID) [PMID 27684187]; MAP3K2 (IntAct/BioGRID) [PMID 32707033].
MCM3 interacts with MAPK6 (IntAct/BioGRID) [PMID 21900206]; MAX (BIND) [PMID 12808131]; MCC (IntAct) [PMID 17353931]; MCFD2 (BioGRID) [PMID 26344197]; MCM10 (BIND/IntAct/BioGRID/HPRD) [PMID 11095689, 15232106]; MCM2 (BIND/IntAct/DIP/BioGRID/HPRD) [PMID 8798650, 12614612, 15232106, 15236977, 16899510, 16902406 and 14 more]; MCM3AP (BioGRID/HPRD) [PMID 9712829, 10733502, 12226073]; MCM4 (IntAct/DIP/BioGRID/HPRD) [PMID 8798650, 12614612, 16899510, 16902406, 20808282, 21149733 and 8 more]; MCM5 (BIND/IntAct/DIP/BioGRID/HPRD) [PMID 8798650, 11248027, 12364596, 12614612, 15232106, 15236977 and 18 more]; MCM6 (BIND/IntAct/DIP/BioGRID/HPRD) [PMID 8798650, 12614612, 15232106, 16899510, 16902406, 17296731 and 12 more]; MCM7 (BIND/IntAct/DIP/BioGRID/HPRD) [PMID 8798650, 9099751, 10464337, 11779870, 12614612, 15236977 and 16 more]; MCMBP (IntAct/BioGRID) [PMID 17296731, 22540012, 24190967, 24299456, 25036637, 26344197 and 5 more]; METTL14 (IntAct/BioGRID) [PMID 29507755]; METTL3 (IntAct/BioGRID) [PMID 29507755]; MGMT (BioGRID) [PMID 16226712]; MIB1 (BioGRID) [PMID 24239288]; MINDY3 (IntAct/BioGRID) [PMID 26186194, 28514442]; MKI67 (IntAct/BioGRID) [PMID 26949251]; MOB3C (BioGRID) [PMID 37536630]; MORF4L1 (IntAct) [PMID 20808282]; MORF4L2 (IntAct) [PMID 20808282]; MRE11 (IntAct) [PMID 20808282]; MYC (BIND/IntAct/BioGRID) [PMID 12808131, 17353931, 29467282, 36424410]; MYCN (BioGRID) [PMID 35013218]; NAGK (IntAct/BioGRID) [PMID 28514442].
MCM3 interacts with NAPA (IntAct) [PMID 28877994]; NAPG (IntAct) [PMID 28877994]; NCAPD3 (BioGRID) [PMID 26344197]; NDN (IntAct/BioGRID) [PMID 32529326]; NEK4 (IntAct/BioGRID) [PMID 25798074]; NEK7 (IntAct/BioGRID) [PMID 32707033]; NFKBIA (IntAct/BioGRID) [PMID 14743216, 32912968]; NFX1 (BioGRID) [PMID 31059266]; NHLRC2 (BioGRID) [PMID 30397336]; NIN (BioGRID) [PMID 28718761]; NOTCH1 (IntAct/BioGRID) [PMID 23022380]; NPAS1 (BioGRID) [PMID 33961781]; NR2C2 (BioGRID) [PMID 30463901]; NTRK1 (BioGRID) [PMID 25921289]; NUAK1 (IntAct/BioGRID) [PMID 32707033]; NUMA1 (BioGRID) [PMID 35271311]; NUP155 (BioGRID) [PMID 27621311]; NUP62 (BioGRID) [PMID 26344197]; NUP88 (BioGRID) [PMID 26344197]; NUPR1 (BioGRID) [PMID 32780723]; NUSAP1 (BioGRID) [PMID 35831314]; OBSL1 (BioGRID) [PMID 24711643]; OGA (BioGRID) [PMID 22863883]; OMA1 (IntAct/BioGRID) [PMID 31617661]; ORC2 (IntAct/BioGRID/HPRD) [PMID 11046155, 12364596, 12614612, 20808282].
MCM3 interacts with ORC4 (BIND/IntAct/BioGRID/HPRD) [PMID 12614612, 15232106]; ORC5 (BIND/IntAct/BioGRID/HPRD) [PMID 12614612, 15232106]; P2RY6 (IntAct/BioGRID) [PMID 30833792]; PAGE4 (BioGRID) [PMID 32698014]; PAK2 (IntAct/BioGRID) [PMID 17353931]; PARD6B (BioGRID) [PMID 35831314]; PARP1 (BioGRID) [PMID 35271311]; PBK (BioGRID) [PMID 35831314]; PCNA (DIP) [PMID 21149733]; PDHA1 (BioGRID) [PMID 35831314]; PDHB (BioGRID) [PMID 35831314]; PER2 (BioGRID) [PMID 35122331]; PHB1 (BioGRID) [PMID 27025967]; PHGDH (IntAct) [PMID 28877994]; PIH1D1 (BioGRID) [PMID 28515276]; PINK1 (BioGRID) [PMID 31300519]; PIPSL (BioGRID) [PMID 22939629]; PLEKHA4 (BioGRID) [PMID 31091453]; PLEKHA7 (IntAct) [PMID 28877994]; PLK1 (IntAct/BioGRID/HPRD) [PMID 15654075]; PMS2 (BioGRID) [PMID 17148452]; PNKP (IntAct/BioGRID) [PMID 15385968, 17353931]; POLA1 (BioGRID) [PMID 22939629]; POLD1 (BioGRID) [PMID 22939629]; POLD3 (BioGRID) [PMID 22939629].
MCM3 interacts with POLR2A (BioGRID/HPRD) [PMID 10454562, 21880767]; POLR2D (BioGRID) [PMID 26344197]; PPAT (BioGRID) [PMID 22939629]; PPME1 (BioGRID) [PMID 26499835]; PPP1CA (BioGRID) [PMID 35831314]; PPP1CB (BioGRID) [PMID 35831314]; PPP2R1A (IntAct/BioGRID/HPRD) [PMID 17540176]; PPP2R1B (IntAct/BioGRID/HPRD) [PMID 17540176]; PPP3CA (BioGRID) [PMID 35831314]; PRKAG2 (IntAct/BioGRID) [PMID 32707033]; PRKAR1A (IntAct/BioGRID) [PMID 31980649]; PRKDC (IntAct) [PMID 20808282]; PRKN (BioGRID) [PMID 32929329, 35256949, 35509820]; PRMT1 (BioGRID) [PMID 34728620]; PSAP (BioGRID) [PMID 35831314]; PSMA3 (BioGRID) [PMID 22079093]; PSMD5 (BioGRID) [PMID 26344197]; PTEN (BioGRID) [PMID 31685992]; PTP4A3 (IntAct/BioGRID) [PMID 17353931]; PURA (BioGRID) [PMID 35831314]; PUS7 (BioGRID) [PMID 26344197]; RAB11FIP2 (BioGRID) [PMID 30471866]; RABGGTB (IntAct/BioGRID) [PMID 28514442]; RAD18 (BioGRID) [PMID 27377895]; RAD21 (BioGRID) [PMID 22145905].
MCM3 interacts with RAD50 (IntAct/BioGRID) [PMID 20808282, 35831314]; RAD51 (BioGRID) [PMID 15766559]; RAD52 (BioGRID/HPRD) [PMID 15766559]; RAF1 (IntAct/BioGRID) [PMID 32707033]; RBBP4 (BioGRID) [PMID 27621311]; RBM39 (BioGRID) [PMID 28302793]; RBM45 (IntAct/BioGRID) [PMID 26979993]; RBMX (BioGRID) [PMID 35831314]; RECQL4 (BioGRID) [PMID 19696745, 29229926]; RFC3 (BioGRID) [PMID 22939629]; RFC4 (BioGRID) [PMID 22939629]; RIGI (BioGRID) [PMID 32513696]; RIN3 (BioGRID) [PMID 32552912]; RIOK1 (BioGRID) [PMID 21081503]; RND3 (IntAct) [PMID 26132659]; RPA1 (BioGRID) [PMID 21504906]; RPA2 (BioGRID) [PMID 12614612, 20679368, 22939629]; RPAP3 (BioGRID) [PMID 35831314]; RPN1 (IntAct) [PMID 28877994]; RPRD1B (IntAct) [PMID 28877994]; RPS6KB2 (BioGRID) [PMID 25324306]; RPSA (IntAct) [PMID 28877994]; RRAGA (BioGRID) [PMID 35831314]; RRBP1 (IntAct) [PMID 28877994]; RRP1B (IntAct) [PMID 20926688].
MCM3 interacts with RSPRY1 (IntAct) [PMID 28877994]; RUFY1 (BioGRID) [PMID 36282215]; RUVBL1 (IntAct) [PMID 20808282]; RUVBL2 (IntAct) [PMID 20808282]; RYBP (IntAct) [PMID 34316702]; SAE1 (BioGRID) [PMID 22863883]; SAFB (IntAct) [PMID 28877994]; SCRN1 (BioGRID) [PMID 35831314]; SDC4 (IntAct) [PMID 28877994]; SDHA (IntAct/BioGRID) [PMID 29128334]; SEC13 (IntAct) [PMID 28877994]; SEC23A (IntAct) [PMID 28877994]; SEC23B (IntAct) [PMID 28877994]; SEC24C (IntAct) [PMID 28877994]; SEH1L (IntAct) [PMID 28877994]; SEMA3A (HPRD) [PMID 12614612]; SEMA7A (IntAct) [PMID 28877994]; SENP3 (BioGRID) [PMID 26511642]; SEPHS1 (IntAct) [PMID 28877994]; SEPTIN2 (IntAct) [PMID 28877994]; SEPTIN7 (IntAct) [PMID 28877994]; SERPINH1 (IntAct) [PMID 28877994]; SET (IntAct) [PMID 28877994]; SETD1A (IntAct) [PMID 28877994]; SF1 (IntAct) [PMID 28877994].
MCM3 interacts with SFPQ (IntAct) [PMID 28877994]; SGF29 (IntAct) [PMID 28877994]; SGTA (IntAct) [PMID 28877994]; SH3GL1 (IntAct) [PMID 28877994]; SH3KBP1 (IntAct) [PMID 28877994]; SHKBP1 (IntAct) [PMID 28877994]; SIPA1L3 (IntAct) [PMID 28877994]; SIRT6 (BioGRID) [PMID 34244565]; SLBP (IntAct) [PMID 28877994]; SLC39A7 (BioGRID) [PMID 33961781]; SLK (BioGRID) [PMID 35831314]; SMARCA5 (BioGRID) [PMID 15775975]; SMN1 (IntAct) [PMID 28877994]; SMN2 (IntAct) [PMID 28877994]; SMS (BioGRID) [PMID 35831314]; SMTN (IntAct) [PMID 28877994]; SNAI1 (BioGRID) [PMID 29331416]; SNCG (IntAct/BioGRID) [PMID 17353931]; SNRNP70 (IntAct) [PMID 28877994]; SNW1 (IntAct) [PMID 28877994]; SNX9 (IntAct) [PMID 28877994]; SOD1 (IntAct/BioGRID) [PMID 29128334]; SORBS1 (IntAct) [PMID 28877994]; SORBS2 (IntAct) [PMID 28877994]; SPINT1 (IntAct) [PMID 28877994].
MCM3 interacts with SPRTN (BioGRID) [PMID 33567341]; SPTAN1 (IntAct/BioGRID) [PMID 28877994, 35831314]; SPTBN1 (IntAct/BioGRID) [PMID 28877994, 35831314]; SQSTM1 (IntAct) [PMID 28877994]; SRC (IntAct) [PMID 28877994]; SRRM2 (IntAct) [PMID 28877994]; SRRT (IntAct) [PMID 28877994]; SRSF9 (BioGRID) [PMID 35831314]; SSR1 (IntAct) [PMID 28877994]; SSRP1 (IntAct/BioGRID/HPRD) [PMID 16902406, 21055985]; STAT1 (HPRD) [PMID 9843502]; STAU1 (BioGRID) [PMID 30948266]; STIP1 (BioGRID) [PMID 33239621]; STK4 (IntAct) [PMID 23386615]; STOML2 (IntAct) [PMID 28877994]; STON2 (IntAct) [PMID 28877994]; SUMO2 (BioGRID) [PMID 32786267]; SUPT16H (HPRD) [PMID 16902406]; SUV39H1 (BioGRID) [PMID 29955894]; SYF2 (BioGRID) [PMID 16951160]; SYNCRIP (IntAct) [PMID 20808282]; TAF6 (BioGRID) [PMID 35831314]; TCEA1 (BioGRID) [PMID 10454562]; TET3 (IntAct) [PMID 23353889]; TFG (BioGRID) [PMID 35831314].
MCM3 interacts with TIMELESS (IntAct/BioGRID) [PMID 21573113, 28514442, 33961781]; TIPARP (BioGRID) [PMID 35439318]; TIPIN (IntAct/BioGRID) [PMID 26186194, 28514442]; TJP2 (BioGRID) [PMID 26344197]; TLK2 (IntAct/BioGRID) [PMID 32707033]; TMPO (BioGRID) [PMID 28902428]; TNIP2 (BioGRID) [PMID 27609421]; TNK2 (IntAct/BioGRID) [PMID 32707033]; TONSL (BioGRID) [PMID 21055985]; TOP1 (BioGRID) [PMID 35271311]; TP53 (BioGRID) [PMID 32807901, 35831314]; TPM3 (BioGRID) [PMID 22863883]; TRAF6 (IntAct) [PMID 17353931]; TRAIP (BioGRID) [PMID 27462463]; TRDN (HPRD) [PMID 9250678]; TRIM28 (BioGRID) [PMID 29955894, 35831314]; TRIM31 (BioGRID) [PMID 34650049]; TRIM33 (BioGRID) [PMID 35831314]; TRIM67 (BioGRID) [PMID 36215168]; TSC22D1 (IntAct) [PMID 17353931]; TSNAX (IntAct/BioGRID) [PMID 28514442, 33961781]; TSSK1B (IntAct/BioGRID) [PMID 32707033]; TXNIP (BioGRID) [PMID 29378950]; UBA3 (BioGRID) [PMID 35831314]; UBE2M (BioGRID) [PMID 28581483].
MCM3 interacts with UBQLN2 (BioGRID) [PMID 30442662]; UFL1 (BioGRID) [PMID 32807901]; UHRF1 (BioGRID) [PMID 28803780]; USP11 (BioGRID) [PMID 33567341]; USP48 (BioGRID) [PMID 35831314]; USP7 (BioGRID) [PMID 35831314]; VCAM1 (IntAct/BioGRID) [PMID 19738201, 22623428]; VCP (BioGRID) [PMID 35562734]; VIRMA (BioGRID) [PMID 29507755]; WDR44 (BioGRID) [PMID 35831314]; WRAP73 (IntAct/BioGRID) [PMID 17353931]; YBX1 (IntAct) [PMID 23986595]; YIPF3 (IntAct/BioGRID) [PMID 28514442, 33961781]; YWHAG (BioGRID) [PMID 26344197]; YWHAQ (BioGRID) [PMID 15161933]; YWHAZ (IntAct) [PMID 15161933]; ZBTB38 (BioGRID) [PMID 29490077]; ZNF746 (BioGRID) [PMID 25315684]; ZRANB1 (BioGRID) [PMID 35944360]; ZRANB3 (IntAct) [PMID 22759634].
MCM3 is in a complex with MCM2 (IntAct/CORUM) [PMID 8798650, 14681455, 15108800, 15928711]; MCM4 (IntAct/CORUM) [PMID 8798650, 14681455, 15108800, 15928711]; MCM5 (IntAct/CORUM) [PMID 8798650, 14681455, 15108800, 15928711]; MCM6 (IntAct/CORUM) [PMID 8798650, 14681455, 15108800, 15928711]; MCM7 (IntAct/CORUM) [PMID 8798650, 14681455, 15108800, 15928711].